Organism: Homo sapiens
Source: CellMarker 2.0
Tissue: Bone marrow
Condition: normal

Marker genes (5):
- PTPRC (protein tyrosine phosphatase receptor type C): reported as CD45; experiment (PMID 23731328)
- IgD: experiment (PMID 23731328)
- MME (membrane metalloendopeptidase): reported as CD10; experiment (PMID 23731328)
- CD19 (CD19 molecule): experiment (PMID 23731328)
- CD40LG (CD40 ligand): experiment (PMID 23731328)

Cell type: Transitional B cell, Bone marrow
Cell Ontology: CL:0000818
Papers: Transitional B cell subsets in human bone marrow. Clinical and experimental immunology 2013 (PMID 23731328)
